GO Biological Process Annotations 2025
Organism: Homo sapiens
Source: Harmonizome
curated annotations of genes with biological processes

AK9, CMPK1 (CDP metabolic process; The chemical reactions and pathways involving CDP, cytidine (5'-)diphosphate. (Gene Ontology, GO_0046704))
FOXD1, SIX2, SOX8, SOX9 (regulation of kidney development; Any process that modulates the rate, frequency or extent of kidney development. Kidney development is the process whose specific outcome is the progression of the kidney over time, from its formation to the mature structure. The kidney is an organ that filters the blood and excretes the end products of body metabolism in the form of urine. (Gene Ontology, GO_0090183))
PAX2, PAX8 (pronephric field specification; The process in which regions of the embryo are delineated into the area in which the pronephric kidney will develop. (Gene Ontology, GO_0039003))
APOE, ATP1A2 (locomotory exploration behavior; The specific movement from place to place of an organism in response to a novel environment. (Gene Ontology, GO_0035641))
CLSTN1, FCAR, HCAR2, PIK3CB (regulation of neutrophil apoptotic process; Any process that modulates the frequency, rate, or extent of neutrophil apoptotic process. (Gene Ontology, GO_0033029))
MYH9, NLRP5 (cortical granule exocytosis)
APP, NRROS, TLR2 (microglia development; The process aimed at the progression of a microglial cell over time, from initial commitment of the cell to a specific fate, to the fully functional differentiated cell. (Gene Ontology, GO_0014005))
LILRB4, NR5A2 (positive regulation of lymphocyte anergy; Any process that activates or increases the frequency, rate, or extent of lymphocyte anergy. (Gene Ontology, GO_0002913))
CST3 (negative regulation of collagen catabolic process; Any process that decreases the rate, frequency or extent of collagen catabolism. Collagen catabolism is the proteolytic chemical reactions and pathways resulting in the breakdown of collagen in the extracellular matrix. (Gene Ontology, GO_0010711))
B2M, BAD, NFKB1, RELA, TNF (cellular response to nicotine; Any process that results in a change in state or activity of a cell (in terms of movement, secretion, enzyme production, gene expression, etc.) as a result of a nicotine stimulus. (Gene Ontology, GO_0071316))
KCNK13 (regulation of excitatory synapse pruning)
BASP1, PROX1, WT1 (positive regulation of heart growth; Any process that increases the rate or extent of heart growth. Heart growth is the increase in size or mass of the heart. (Gene Ontology, GO_0060421))
BMPR1A, MAML1, TBX5 (atrioventricular node cell differentiation)
CDKN1B, CDPF1 (regulation of cardiac muscle tissue regeneration)
INSRR, KCNK4 (cellular response to alkaline pH; Any process that results in a change in state or activity of a cell (in terms of movement, secretion, enzyme production, gene expression, etc.) as a result of a pH stimulus with pH > 7. pH is a measure of the acidity or basicity of an aqueous solution. (Gene Ontology, GO_0071469))
TDG (chromosomal 5-methylcytosine DNA demethylation, oxidation pathway)
ISL1, SHOX2, TBX18, TBX3 (sinoatrial node cell development; The process whose specific outcome is the progression of a sinoatrial (SA) node cell over time, from its formation to the mature state. SA node cells are pacemaker cells that are found in the sinoatrial node. (Gene Ontology, GO_0060931))
BRMS1L, CCAR2, EP300, IFNG, NNMT (regulation of protein deacetylation; Any process that modulates the rate, frequency, or extent of protein deacetylation, the removal of an acetyl group from a protein amino acid. An acetyl group is CH3CO-, derived from acetic [ethanoic] acid. (Gene Ontology, GO_0090311))
LAPTM5 (induction of programmed cell death; A process which directly activates any of the steps required for programmed cell death. (Gene Ontology, GO_0012502))
APP, NRROS, QKI, TLR2 (microglia differentiation)
VKORC1, VKORC1L1 (protein carboxylation; The addition of a carboxy group to a protein amino acid. (Gene Ontology, GO_0018214))
CRHBP, DRD2, DRD4, OPRM1 (behavioral response to ethanol; Any process that results in a change in the behavior of an organism as a result of an ethanol stimulus. (Gene Ontology, GO_0048149))
AGTR1, AGXT, CORIN, EMP2, PTPRU (regulation of renal system process; Any process that modulates the frequency, rate or extent of a system process, a multicellular organismal process carried out by the renal system. (Gene Ontology, GO_0098801))
PKD1, POU3F3, PRKD2, WNT7B (metanephric loop of Henle development; The process whose specific outcome is the progression of the metanephric loop of Henle over time, from its formation to the mature structure. The metanephric loop of Henle is a metanephric nephron tubule that connects the proximal convoluted tubule to the distal convoluted tubule in the metanephros. (Gene Ontology, GO_0072236))
ACVRL1, LYL1, RECK, S1PR1 (blood vessel maturation; A developmental process, independent of morphogenetic (shape) change, that is required for a blood vessel to attain its fully functional state. (Gene Ontology, GO_0001955))
PM20D2, ST20-MTHFS (folic acid catabolic process)
WNT5A (chemoattraction of serotonergic neuron axon)
ICMT, LCMT1 (C-terminal protein methylation; The methylation of the C-terminal amino acid of a protein. (Gene Ontology, GO_0006481))
HAS2, HYAL2 (renal water absorption; A renal system process in which water is taken up from the collecting ducts and proximal and distal loops of the nephron. In non-mammalian species, absorption may occur in related structures. (Gene Ontology, GO_0070295))
PRPS1L1, PRPS2, PRPSAP1, PRPSAP2 (5-phosphoribose 1-diphosphate metabolic process; The chemical reactions and pathways involving 5-phosphoribose 1-diphosphate, also known as 5-phosphoribosyl-1-pyrophosphate. (Gene Ontology, GO_0046391))
